Organism: Homo sapiens
Source: DisGeNET, all sources
Class: Disease or Syndrome

Score 0.3 or more (3):
- ACTA2 (actin alpha 2, smooth muscle)
- COL1A1 (collagen type I alpha 1 chain)
- CCL8 (C-C motif chemokine ligand 8)

Score 0.1 to 0.3 (1):
- CCL7 (C-C motif chemokine ligand 7)

Score below 0.1, mostly text-mined (9):
CAV1, CD34, CYP27B1, DCN, CCL2, TGFB1, TGM2, TLR4, TLR7

Disease: Nephrogenic Fibrosing Dermopathy
UMLS: C1619692
